# response to L-glutamate (GO:1902065)

Organism: Mus musculus
Source: miEAA, GO Annotations indirect mature

microRNAs (17):
mmu-let-7b-5p, mmu-miR-133a-3p, mmu-miR-149-5p, mmu-miR-15a-5p, mmu-miR-1a-3p, mmu-miR-223-3p, mmu-miR-296-3p, mmu-miR-298-5p, mmu-miR-30e-5p, mmu-miR-324-3p, mmu-miR-466d-5p, mmu-miR-466i-5p, mmu-miR-466k, mmu-miR-466l-5p, mmu-miR-758-3p, mmu-miR-7b-5p, mmu-miR-9-5p
